Escherichia coli O111:H-: curated Gene Ontology annotations
Source: UniProt-GOA
Evidence codes: ISS sequence or structural similarity

cell outer membrane (cellular component, GO:0009279)
- eae (Intimin): located in, ISS

cell surface (cellular component, GO:0009986)
- eae: located in, ISS

NAD binding (molecular function, GO:0051287)
- ugd (UDP-glucose 6-dehydrogenase): enables, ISS

UDP-glucose 6-dehydrogenase activity (molecular function, GO:0003979)
- ugd: enables, ISS

identical protein binding (molecular function, GO:0042802)
- eae: enables, ISS

peptidoglycan binding (molecular function, GO:0042834)
- eae: enables, ISS

protein homodimerization activity (molecular function, GO:0042803)
- eae: enables, ISS

cell-cell adhesion (biological process, GO:0098609)
- eae: involved in, ISS
